# orai1

Organism: Homo sapiens
Source: Harmonizome dataset GeneRIF Biological Term Annotations
Set type: biological term
Association: gene-biological term associations from literature-supported statements describing functions of genes
Measurement: association by literature curation

ORAI calcium release-activated calcium modulator 1. The protein encoded by this gene is a membrane calcium channel subunit that is activated by the calcium sensor STIM1 when calcium stores are depleted. This type of channel is the primary way for calcium influx into T-cells. Defects in this gene are a cause of immune dysfunction with T-cell inactivation due to calcium entry defect type 1 (IDTICED1). [provided by RefSeq, Sep 2011] (NCBI Entrez Gene Database, 84876)

Genes (22):
- STIM1 (stromal interaction molecule 1)
- ORAI3 (ORAI calcium release-activated calcium modulator 3)
- VEGFA (vascular endothelial growth factor A)
- TRPC4 (transient receptor potential cation channel subfamily C member 4)
- PRKCB (protein kinase C beta)
- KCNN3 (potassium calcium-activated channel subfamily N member 3)
- TRPC6 (transient receptor potential cation channel subfamily C member 6)
- TPCN2 (two pore segment channel 2)
- TRPC1 (transient receptor potential cation channel subfamily C member 1)
- STIM2 (stromal interaction molecule 2)
- JPH2 (junctophilin 2)
- TGFB1 (transforming growth factor beta 1)
- HLA-B (major histocompatibility complex, class I, B)
- CRACR2A (calcium release activated channel regulator 2A)
- SGK1 (serum/glucocorticoid regulated kinase 1)
- SOX2 (SRY-box transcription factor 2)
- ORAI1 (ORAI calcium release-activated calcium modulator 1)
- ORAI2 (ORAI calcium release-activated calcium modulator 2)
- NOX1 (NADPH oxidase 1)
- PLA2G6 (phospholipase A2 group VI)
- TRPC3 (transient receptor potential cation channel subfamily C member 3)
- ADCY8 (adenylate cyclase 8)
